Organism: Drosophila melanogaster
Source: FlyBase phenotype annotations (phenotypic class, or the anatomical structure affected)

Genes whose perturbation gives this phenotype (3):
- bi (bifid): bi<omb-282> PMID:10446270
- en (engrailed): en<αTub84B.PZ> PMID:9799432
- smo (smoothened): smo<3> (somatic clone) PMID:10446270

Phenotype: hypandrial bristle
Long bristle located on the median gonocoxite. There are two of these on the hypandrium.
Identifier: FBbt:00004472
Parent terms: is a male terminalia sensillum; is a chaeta; part of median gonocoxite
